positive regulation of miRNA transcription
Macaca mulatta, Gene Ontology annotations

Any process that activates or increases the frequency, rate or extent of microRNA (miRNA) gene transcription.

Identifier: GO:1902895
Synonyms: positive regulation of microRNA gene transcription; positive regulation of pri-miRNA gene transcription; positive regulation of pri-miRNA transcription by RNA polymerase II; positive regulation of pri-miRNA transcription from RNA polymerase II promoter; positive regulation of primary miRNA gene transcription; up regulation of pri-miRNA transcription from RNA polymerase II promoter
Parent terms: is a positive regulation of DNA-templated transcription; is a regulation of miRNA transcription; is a positive regulation of miRNA metabolic process
Regulates: positively regulates miRNA transcription
Aspect: biological process
Evidence codes: IBA biological aspect of ancestor; IEA electronic annotation

Genes annotated directly (1):
- GATA2 (GATA binding protein 2): involved in, IBA; IEA

Genes annotated directly: involved in, IEA (47):
AR, ATOH8, BMP2, BMP4, BMPR1A, EGFR, EGR1, ETS1, FOS, FOSL1, FOXO3, GATA3, GATA4, GNL3, HIF1A, IL10, IL6, JUN, KLF4, MRTFA, MRTFB, MYB, MYC, MYOCD, NGFR,
NOTCH2, NOTCH3, NR3C1, PAX6, PDGFB, PRL, RELA, SMAD1, SMAD3, SMAD6, SMARCA4, SPI1, SREBF1, SREBF2, SRF, STAT3, TEAD1, TERT, TGFB1, TGFB2, TP53, WT1
